# Blood Spots

Organism: Homo sapiens
Source: Harmonizome dataset DisGeNET Gene-Disease Associations
Set type: disease
Association: gene-disease associations curated from genetic association studies
Measurement: genetic association by data aggregation from genome-wide association and other genetic association studies

Genes (109):
ATP7B HACD1 ACADS ARSH RHD NUCLEOLIN MGAM VPS51 TTR LIPA ABL1 PAH GUSB BRD2 LRP2 G6PD CXCL10 SUMO1 ALAD TAL1 SMN2 SMPD1 PER2 MME BDNF
GALC GSTM1 GAA SORBS1 ADH1B FAH GBA1 APOB GLB1 MBL2 RUNX1 CYP21A2 MSMB ANGPT2 BCR HPGDS POTEF SERPINA1 MCF2L ICAM1 RUNX1T1 MST1 SHBG ATAD1 ARSB
PPT1 PDSS1 MMUT PRB1 DMD SERPINB6 CAP1 DNAJC5 KMT2A TFRC GSTT1 FMR1 IGH PNP HADHA CFD MT-CYB GLA CP APOE TMPRSS13 CHIT1 TYR CRP TGFA
EDA FN1 FTCD GNAS ALB ETV6 GALT CSF2 SLC26A4 BTD IDUA SNCA PBX1 BRD4 VEGFA HDGFL2 MYH11 SI LMLN QDPR LGALS9 LNPEP FLT1 IGFBP1 F5
LAMC2 SMN1 SMARCB1 ARG1 ACADM GJB2 NOTCH1 ACTB CFTR

Link: https://www.disgenet.org/browser/0/1/0/C4732730
